GO Biological Process GeneRIF
Organism: Danio rerio
Source: FishEnrichr
Each entry lists genes linked to the term through PubMed papers that mention both.

## hindbrain structural organization (GO:0021577)
Genes: gbx2, brd2a, rfng, sgca, rac3b

## hindbrain tangential cell migration (GO:0021934)
Genes: cxcr4b, vangl2, gnrh3, cxcr7, rest, prickle1b

## hippo signaling (GO:0035329)
Genes: lef1, amotl2a, wwtr1, yap1

## histidine catabolic process (GO:0006548)
Genes: s1pr2, hars, gpr4, grk3, zdhhc15b, LOC799203

## histone acetylation (GO:0016573)
Genes: nes, hdac1, prdx1, ep300a, hdac6, ep300b

## histone methylation (GO:0016571)
Genes: nes, spi1b, fbl, kdm6ba, ezh2, kdm6bb

## hypothalamus cell differentiation (GO:0021979)
Genes: pth4, shha, rax, lef1, spred2b

## hypothalamus cell migration (GO:0021855)
Genes: cxcr4b, shha, emx2, cxcl12a, nsmfb, nkx2.4b, gnrh3

## inner ear auditory receptor cell differentiation (GO:0042491)
Genes: dre-mir-183, kremen1, myo7aa, her4.2, sox3, sox2, prnpa, kdm1a

## inner ear development (GO:0048839)
Genes: dre-mir-183, itga8, sox3, pcdh15a, sox2, lrp5, fgf4

## inner ear morphogenesis (GO:0042472)
Genes: dre-mir-183, itga8, emx2, pcdh15a, sox3, sox2

## inosine biosynthetic process (GO:0046103)
Genes: 192346, fmr1, paics, adar, gart

## inositol catabolic process (GO:0019310)
Genes: igf1, bcl2l10, kitlga, pip5k1aa, ocrl, tpcn2

## inositol metabolic process (GO:0006020)
Genes: igf1, bcl2l10, kitlga, pip5k1aa, ocrl, tpcn2

## insulin secretion (GO:0030073)
Genes: lepa, ptpn6, fgf1a, lepb, lepr

## intestinal epithelial cell differentiation (GO:0060575)
Genes: cdx1b, agr2, fgfr2, klf4, prl, sec13, ascl1a

## intestinal lipid absorption (GO:0098856)
Genes: fabp2, onecut1, mttp, vps33b, nr1h3, fabp1b.1, vps51

## intracellular cholesterol transport (GO:0032367)
Genes: cav1, slco1d1, amfra, nr1h3, npc1

## ion homeostasis (GO:0050801)
Genes: pth4, hif1ab, prdx1, piezo1, cyp2aa9

## ion transport (GO:0006811)
Genes: rho, trim63a, kif3a, nkd1, foxo1a, tpcn2, ppp3ca

## lateral line development (GO:0048882)
Genes: vgll4a, cxcl12a, vgll4b, vgll4l, snai1b

## lateral line nerve glial cell development (GO:0048937)
Genes: scn1bb, neurog1, cntn1a, gle1, prnpa, ush1c

## lateral mesoderm development (GO:0048368)
Genes: wnt8a, gdf3, nr2f1b, aqp8a.1, osr1, dyrk2, hand2, ndr1

## lateral semicircular canal development (GO:0060875)
Genes: atp1b3a, bmp4, atp2b1a, ildr1b, tmie, slc26a2, mif

## lateral ventricle development (GO:0021670)
Genes: nkx2-5, tbx1, cemip2, wnt3, actn2b, ltbp3

## leucine biosynthetic process (GO:0009098)
Genes: abcb10, lurap1, dvl2, lrrk2, adgra2, gper1, gbf1

## leucine catabolic process (GO:0006552)
Genes: abcb10, lurap1, dvl2, lrrk2, adgra2, gper1, gbf1

## leukocyte chemotaxis (GO:0030595)
Genes: gnb1a, trim9, cxcr3.1, cxcl18b, cxcr2, cxcl11.1

## leukocyte differentiation (GO:0002521)
Genes: cebpa, ptenb, fam49a, ndrg1b, rac2, cd79a

## limb morphogenesis (GO:0035108)
Genes: tbx5a, cyp26b1, fgf24, esco2, and1

## lipid glycosylation (GO:0030259)
Genes: apoa1a, trappc11, ifi30a, pmm2, mpi

## lipid phosphorylation (GO:0046834)
Genes: ptger3, nqo1, nfe2l2a, olfm1a, olfm1b, plin6, pip5k1aa

## lipoprotein transport (GO:0042953)
Genes: dre-mir-146b-1, mir146a, wnt8a, apoa4b.1, cav1, slc35c1

## lung vasculature development (GO:0060426)
Genes: mir126a, npas4l, 192346, gja1b, vegfaa, flt1, cxcr7

## lymph vessel development (GO:0001945)
Genes: flt4, cxcl12a, vegfc, mir126a

## lymph vessel morphogenesis (GO:0036303)
Genes: mir126a, mafba, ccbe1, svep1, vegfc

## lymphangiogenesis (GO:0001946)
Genes: flt4, cxcl12a, svep1, vegfd, mir126a

## lymphatic endothelial cell differentiation (GO:0060836)
Genes: dre-mir-9-1, lpar6, fli1, vegfaa, lef1

## lymphocyte homeostasis (GO:0002260)
Genes: il7r, LOC110438496, ptenb, fam49a, ndrg1b

## lysosomal transport (GO:0007041)
Genes: vps18, fgf8a, trappc11, nf2b, m6pr, vipas39, tpcn2

